Ttf1 (transcription termination factor, RNA polymerase I)
Mus musculus, TFLink, small- and large-scale evidence

Targets (1):
- Sftpc (surfactant associated protein C)
